microRNA set: CWC27
Species: Homo sapiens
Database: miEAA, miRTarBase mature

microRNAs (5):
hsa-miR-24-3p, hsa-miR-3163, hsa-miR-340-5p, hsa-miR-4635, hsa-miR-548c-3p
